# ACVR2B (activin A receptor type 2B)

Organism: Homo sapiens
Source: KEA3, mentha library
Content: binding partners from mentha

Interacting proteins (48):
- LRRIQ1 (leucine rich repeats and IQ motif containing 1)
- KIR3DL2 (killer cell immunoglobulin like receptor, three Ig domains and long cytoplasmic tail 2)
- ZNRF4 (zinc and ring finger 4)
- CDC50A (cell division cycle 50 P4-ATPase accessory subunit A)
- DLK1 (delta like non-canonical Notch ligand 1)
- ADGRG5 (adhesion G protein-coupled receptor G5)
- HSP90AB1 (heat shock protein 90 alpha family class B member 1)
- PCDHGA5 (protocadherin gamma subfamily A, 5)
- ERBIN (erbb2 interacting protein)
- IL17RC (interleukin 17 receptor C)
- IL4R (interleukin 4 receptor)
- SNX2 (sorting nexin 2)
- BMP6 (bone morphogenetic protein 6)
- IZUMO1 (izumo sperm-oocyte fusion 1)
- PCDHGB4 (protocadherin gamma subfamily B, 4)
- HEPACAM2 (HEPACAM family member 2)
- INHBA (inhibin subunit beta A)
- TGFBR2 (transforming growth factor beta receptor 2)
- ACVR1B (activin A receptor type 1B)
- MANSC1 (MANSC domain containing 1)
- HSP90AA1 (heat shock protein 90 alpha family class A member 1)
- GDF11 (growth differentiation factor 11)
- MAS1 (MAS1 proto-oncogene, G protein-coupled receptor)
- SNX1 (sorting nexin 1)
- LDLRAD4 (low density lipoprotein receptor class A domain containing 4)
- GDF5 (growth differentiation factor 5)
- SMAD6 (SMAD family member 6)
- MRAP2 (melanocortin 2 receptor accessory protein 2)
- GRPR (gastrin releasing peptide receptor)
- SMAD2 (SMAD family member 2)
- FSTL1 (follistatin like 1)
- SYNJ2BP (synaptojanin 2 binding protein)
- GINM1 (glycosylated integral membrane protein 1)
- SNX6 (sorting nexin 6)
- BMP7 (bone morphogenetic protein 7)
- IGSF1 (immunoglobulin superfamily member 1)
- PTGER3 (prostaglandin E receptor 3)
- CD79B (CD79b molecule)
- BMP10 (bone morphogenetic protein 10)
- MSTN (myostatin)
- ENG (endoglin)
- CNGA3 (cyclic nucleotide gated channel subunit alpha 3)
- GDF2 (growth differentiation factor 2)
- INHBB (inhibin subunit beta B)
- SMAD7 (SMAD family member 7)
- IL17RB (interleukin 17 receptor B)
- PDGFRB (platelet derived growth factor receptor beta)
- PEG10 (paternally expressed 10)
